TRYPTAMINE
Homo sapiens, DGIdb

Targets (11):
- NFKB1 (nuclear factor kappa B subunit 1): DTC
- MAOA (monoamine oxidase A): TTD
- HTR2A (5-hydroxytryptamine receptor 2A): agonist; GuideToPharmacology, TTD
- HTR2C (5-hydroxytryptamine receptor 2C): agonist; GuideToPharmacology
- CYP1A2 (cytochrome P450 family 1 subfamily A member 2): DTC
- HTR1F (5-hydroxytryptamine receptor 1F): agonist; GuideToPharmacology
- HTR7 (5-hydroxytryptamine receptor 7): agonist; GuideToPharmacology
- HTR1B (5-hydroxytryptamine receptor 1B): agonist; GuideToPharmacology
- HTR1E (5-hydroxytryptamine receptor 1E): agonist; GuideToPharmacology
- HTR1D (5-hydroxytryptamine receptor 1D): agonist; GuideToPharmacology
- HTR2B (5-hydroxytryptamine receptor 2B): agonist; GuideToPharmacology
